TTC16 (Homo sapiens): relations recorded in curated interaction databases

TTC16 interacts with C1QBP (BioGRID) [PMID 33961781]; GSK3A (IntAct/BioGRID) [PMID 30824926]; MYH9 (IntAct/BioGRID) [PMID 30021884]; NEK4 (IntAct/BioGRID) [PMID 25798074]; TP53 (BioGRID) [PMID 32807901].